# ZNF516 (zinc finger protein 516)

Organism: Homo sapiens
Source: ChEA3 tissue library, endocrine glands
Content: genes co-expressed with the factor in samples of this tissue

Co-expressed genes (300):
MPDZ, PTPRS, ZBTB44, WDFY3, USP34, ARFGEF2, AKT3, UBR3, MED13L, TBC1D5, LRP1, SMAD4, PIKFYVE, VWA8, BLTP1, NF1, USP9X, HIPK3, RREB1, VPS13C, RANBP2, AKAP11, SH3D19, AGAP1, FER,
SETBP1, PELI2, BPTF, SPTBN1, ZNF518B, PI4KA, TMEM131, ZZEF1, DNAJC13, MON2, AP1G1, CHD6, ARHGEF12, SCAF11, RNF169, ZNF507, NOTCH1, HUWE1, BIRC6, ATE1, MYCBP2, ZNF792, ATRN, HERC2, TASOR,
CREBBP, BMPR2, HSPG2, FBXL4, H6PD, STAT3, ITPR2, ABLIM1, PUM2, EIF4B, HECTD1, RP11-958N24.1, ZBTB20, KDM4C, TMEM245, DMXL1, TNKS, INVS, FBXO21, UTRN, PIK3C2A, ZNF704, ZFYVE9, MTMR3, MBNL2,
PHF3, GOLGB1, CAPN7, TRAPPC10, HTT, ZYG11B, PDXK, KIAA0825, TLR4, ARL5A, TAS2R64P, ARID1B, EPS15, ZXDC, AC006994.1, UNC13B, MAP3K2, VPS13A, HECTD4, PATJ, ATR, SESN3, ATRX, ERCC6L2, NIPBL,
DDX60L, ZNF621, TBC1D8, MECP2, NCKAP1, ANKRD30BL, THADA, TNS1, FGD6, SPEN, AFF1, KIF13A, RGPD5, RABGAP1L, FYCO1, ALPK1, WDR7, CLASP1, RBL2, SLC35F5, ZCCHC14, MRTFB, PCMTD1, KAT6B, YBX1P3,
DOCK1, TCAF1P1, LRP6, PHACTR2, CTDSP2, ZC3H4, USP32, MTR, NR2C2, AC003989.3, CDK13, CDC42BPB, PIK3R1, PARD3B, IGF1R, TRIP11, ATXN1, RGPD8, TRAPPC9, PPP4R3B, NCOA2, RALGAPA2, VPS13D, PHIP, DIDO1,
REV1, CHD7, DYRK1A, EP300, UBE2CP1, CYFIP1, PRPF8, SON, GSK3B, CAMSAP2, VPS13B, AGO1, ERCC6, DDHD1, GCN1, PCM1, SNX33, BOD1L1, IL1R1, CEP350, ARB2A, RP11-289A15.1, CNOT1, DENND1B, SPECC1L,
WAPL, JMJD1C, RELCH, GOLGA3, SNX19, SP1, NCOR1, USP22, LRBA, JADE2, RPS20P31, ANKS1A, NBEAL1, WASF3, TNS3, SLMAP, NBAS, TGFBR2, DNAAF9, PTPRG, CLIP4, PPP6R3, SVEP1, AAK1, LAMB2,
RAB11FIP1P1, TRIM33, PRRC2B, RP11-1212A22.1, LRRC8C, FOCAD, AFDN, RHOT1, CLASP2, AC003989.4, SPG11, SPTAN1, ERVW-1, HERC1, NFIA, TIGD1, DENND4C, RORA, BBX, ITGA1, FLNB, RALGAPB, APPL1, CTNNA1, PKD2,
ZDHHC21, VPS8, TNRC6B, MID2, SNX13, MACF1, ZNF471, PRDX2P3, EXOC8, AUH, ARHGEF17, CLEC16A, HLA-DPB2, ADGB, SNRNP200, SETX, CPLANE1, WWC2, OTUD4P1, KLF13, LRRC37A4P, TBC1D2B, STAM2, SAP30L, RAPGEF2,
BMP2KL, TNRC18, JMY, SZT2, PJA2, FAM169A, EVI5, DDX17, DPP8, SHOC2, CCDC91, ROCK2, CLOCK, RALGAPA1, PHB1P6, AXIN2, ZNF592, NBR1, ARFGEF1, ZNF638, IGF2R, HERC3, RTEL1P1, DNAJC14, IL6ST,
MAPK14, SCAF8, SH3PXD2A, MYO9A, DIP2B, TLN1, PRMT3, CFLAR, CUL3, OMG, NSD1, FBXO42, DCAF1, RIC1, SKIC3, PIK3CA, CD93, DDX10P1, ADD1, AKAP13, FCHO2, EDEM1, DICER1, PDCD6IP, CCDC50
